Aplastic clavicle
Homo sapiens, DisGeNET, all sources

UMLS: C1857665
Class: Congenital Abnormality

Score 0.1 to 0.3 (19):
ATP7A, RUNX2, CDC6, LMNA, ORC1, ORC4, PTH1R, CDC45, PIGL, KIAA0586, PTDSS1, FIG4, ZMPSTE24, ORC6, GMNN, SALL4, TRPV4, CDT1, RNU4ATAC
